Gene list: PMC7299312-pgen.1008601.s013.xlsx-Endo IV Down All treatments-Unnamed 6
Species: Homo sapiens
Database: Enrichr library Rummagene signatures
Study: PMC7299312
Set type: gene sets mined from supplementary tables of open-access papers
Resource: https://rummagene.com/

Labelled down (36):
ARHGAP18, ARHGAP29, ATP8B1, C1QTNF7, CASP1, CCND1, CD200, CPA4, EDN1, FHOD3, FRMD4A, FZD7, GABRE, GALNT5, GPR39, HMCN1, KRTAP1-1, KRTAP1-3, KRTAP1-4, KRTAP1-5, LOXL4, LYPD1, MAP3K7CL, MCTP1, MGAT5,
MSI2, MYO1B, NCAM2, PDE10A, PLCH1, RARRES2, ROBO2, SULF1, SYTL5, TENT5C, TNFRSF19
